Organism: Homo sapiens
Source: Harmonizome dataset Reactome Pathways 2024
Set type: pathway
Association: protein-pathway associations from curated pathways
Measurement: association by literature curation

Genes (25):
- GYS1 (glycogen synthase 1)
- PYGM (glycogen phosphorylase, muscle associated)
- PYGB (glycogen phosphorylase B)
- EPM2A (EPM2A glucan phosphatase, laforin)
- UBA52 (ubiquitin A-52 residue ribosomal protein fusion product 1)
- GAA (alpha glucosidase)
- GBE1 (1,4-alpha-glucan branching enzyme 1)
- UBB (ubiquitin B)
- GYG2 (glycogenin 2)
- PHKA2 (phosphorylase kinase regulatory subunit alpha 2)
- NHLRC1 (NHL repeat containing E3 ubiquitin protein ligase 1)
- PPP1R3C (protein phosphatase 1 regulatory subunit 3C)
- UBC (ubiquitin C)
- RPS27A (ribosomal protein S27a)
- GYG1 (glycogenin 1)
- PHKG1 (phosphorylase kinase catalytic subunit gamma 1)
- CALM1 (calmodulin 1)
- PHKG2 (phosphorylase kinase catalytic subunit gamma 2)
- UGP2 (UDP-glucose pyrophosphorylase 2)
- PHKB (phosphorylase kinase regulatory subunit beta)
- PYGL (glycogen phosphorylase L)
- PGM1 (phosphoglucomutase 1)
- PHKA1 (phosphorylase kinase regulatory subunit alpha 1)
- GYS2 (glycogen synthase 2)
- AGL (amylo-alpha-1,6-glucosidase and 4-alpha-glucanotransferase)

Gene set: Glycogen metabolism
Link: https://reactome.org/PathwayBrowser/#/R-HSA-8982491
